Organism: Drosophila melanogaster
Source: Alliance of Genome Resources disease annotations
Evidence codes: IEA electronic annotation

Associated genes (1):
- sl (small wing): implicated via orthology, IEA based on PLCG2 (Hsa)

Disease: autoinflammation, antibody deficiency, and immune dysregulation syndrome
An autoimmune disease characterized by recurrent blistering skin lesions with a dense inflammatory infiltrate and variable involvement of other tissues, including joints, the eye, and the gastrointestinal tract that has material basis in heterozygous mutation in the PLCG2 gene on chromosome 16q23.
Identifier: DOID:0070615
Synonyms: APLAID; autoinflammation and PLCG2-associated antibody deficiency and immune dysregulation; AUTOINFLAMMATION, ANTIBODY DEFICIENCY, AND IMMUNE DYSREGULATION; autoinflammation, antibody deficiency, and immune dysregulation, PLCG2-associated; AUTOINFLAMMATION-PLCG2-ASSOCIATED ANTIBODY DEFICIENCY-IMMUNE DYSREGULATION
Parent terms: is a autosomal dominant disease; is a primary immunodeficiency disease; is a Hereditary Autoinflammatory Diseases
